# ATPase binding

Organism: Dictyostelium discoideum
Source: Gene Ontology annotations
Aspect: molecular function
Evidence codes: IBA biological aspect of ancestor

Binding to an ATPase, any enzyme that catalyzes the hydrolysis of ATP.

Genes annotated directly (1):
- vatM (vacuolar ATPase transmembrane subunit): enables, IBA

Identifier: GO:0051117
Parent terms: is a enzyme binding
